GO term: loop of Henle development
Species: Bos taurus
Database: Gene Ontology annotations
Description: The process whose specific outcome is the progression of the loop of Henle over time, from its formation to the mature structure. The loop of Henle is a nephron tubule that connects the proximal convoluted tubule to the distal convoluted tubule.
Identifier: GO:0072070
Synonyms: intermediate tubule development
Parent terms: is a nephron tubule development
Child terms with annotated genes: ascending thin limb development (3); specification of loop of Henle identity (3); metanephric loop of Henle development (3)
Aspect: biological process
Evidence codes: IEA electronic annotation

Genes annotated directly (2):
- DLL1 (delta like canonical Notch ligand 1): involved in, IEA
- JAG1 (jagged canonical Notch ligand 1): involved in, IEA

Further genes annotated to more specific terms (6):
- POU3F3 (POU class 3 homeobox 3)
- IRX3 (iroquois homeobox 3)
- IRX2 (iroquois homeobox 2)
- IRX1 (iroquois homeobox 1)
- UMOD (uromodulin)
- PKD1 (polycystin 1, transient receptor potential channel interacting)
